(1->6)-beta-D-glucan biosynthetic process
Aspergillus nidulans FGSC A4, Gene Ontology annotations

The chemical reactions and pathways resulting in the formation of (1->6)-beta-D-glucans.

Identifier: GO:0006078
Synonyms: 1,6-beta-glucan anabolism; 1,6-beta-glucan biosynthesis; 1,6-beta-glucan biosynthetic process; 1,6-beta-glucan formation; 1,6-beta-glucan synthesis; beta-1,6 glucan anabolism
Parent terms: is a (1->6)-beta-D-glucan metabolic process; is a beta-glucan biosynthetic process
Aspect: biological process
Evidence codes: IBA biological aspect of ancestor; IEA electronic annotation

Genes annotated directly (3):
- ANIA_05818 (putative beta-1,6-glucan biosynthesis protein (Knh1)): involved in, IEA
- ANIA_10779 (SKN1/KRE6 family beta-glucan synthesis-associated protein): involved in, IBA
- ugp1 (UTP glucose-1-phosphate uridylyltransferase): involved in, IEA
